Organism: Homo sapiens
Source: DisGeNET, curated associations
Class: Disease or Syndrome

Associated genes (5):
- MECP2 (methyl-CpG binding protein 2): score 1.00; CLINGEN, CTD, GENOMICS_ENGLAND, UNIPROT; 50 papers
- CDKL5 (cyclin dependent kinase like 5): score 0.50; CTD; 1 papers
- GABBR2 (gamma-aminobutyric acid type B receptor subunit 2): score 0.41; GENOMICS_ENGLAND; 2 papers
- EGR2 (early growth response 2): score 0.31; CTD; 1 papers
- PTPN1 (protein tyrosine phosphatase non-receptor type 1): score 0.30; CTD; 1 papers

Disease: Rett Syndrome
UMLS: C0035372
